KLHDC9 (Homo sapiens): relations recorded in curated interaction databases

KLHDC9 interacts with CCNA1 (BioGRID/HPRD) [PMID 15159402]; CEACAM8 (BioGRID) [PMID 33961781]; CTSA (IntAct/BioGRID) [PMID 28514442, 33961781]; DOCK7 (IntAct/BioGRID) [PMID 28514442]; GLB1 (IntAct/BioGRID) [PMID 28514442, 33961781]; GLRX3 (IntAct/BioGRID) [PMID 32296183]; NT5DC2 (IntAct/BioGRID) [PMID 28514442, 33961781]; THOC3 (IntAct/BioGRID) [PMID 28514442, 33961781].